# LINC01072

Organism: Homo sapiens
Source: Enrichr library lncHUB lncRNA Co-Expression
Set type: genes whose expression correlates most with the named gene across public RNA-seq samples
Resource: https://amp.pharm.mssm.edu/lnchub/

Genes (100):
BARX1, NPIPB9, IRGM, LUC7L3, LRRC37B, SPDYE9, CSF3R, GOLGA8O, MYB, SPDYE1, PTPN7, SPDYE16, GAPT, NAIP, RAB37, RAB44, SLC22A16, MTRNR2L12, NPIPB6, TSPAN16, PRDM2, NUTM2G, RNF24, CLEC11A, GOLGA8J,
SPDYE21, LILRA2, BAZ1A, SPDYE6, RBM26, PIK3R6, QTGAL, CD38, NPIPB8, P2RX1, NFE2, PRSS57, AZU1, GOLGA8R, FLT3, CD33, ACCS, C3orf62, PRTN3, SPDYE2B, GCSAML, S100Z, RASGRP2, RGS18, EMB,
SPN, RNASE2, LYL1, GOLGA8K, SRGN, GOLGA8Q, BTBD18, GRK2, RNASEH2B, GOLGA8H, ARRDC5, PNISR, DYTN, GOLGA8T, NPIPB5, SIGLEC12, HSH2D, SPDYE8, CLEC12B, CCDC62, ZNF70, GOLGA8N, GFI1, LAIR1, EXOG,
EBLN2, P2RY8, RBM25, SPNS3, PLCB2, MACROH2A1, C11orf21, RASGRP4, PARVG, TTC24, SEPTIN6, POLG2, TSPAN32, GOLGA8M, SEC31B, IGLL1, GOLGA8S, CCDC200, BAHCC1, MSH5-SAPCD1, CD96, ATP8B4, ATG16L2, TMEM71, MSH5
